Organism: Homo sapiens
Source: DISEASES (Jensen lab), knowledge channel; confidence from 1 to 5

Genes annotated directly: confidence 5, MedlinePlus (30):
- RPL3L (ribosomal protein L3 like)
- VCL (vinculin)
- FLNC (filamin C)
- TNNC1 (troponin C1, slow skeletal and cardiac type)
- FLII (FLII actin remodeling protein)
- TNNI3 (troponin I3, cardiac type)
- LDB3 (LIM domain binding 3)
- ACTC1 (actin alpha cardiac muscle 1)
- TNNT2 (troponin T2, cardiac type)
- NRAP (nebulin related anchoring protein)
- SCN5A (sodium voltage-gated channel alpha subunit 5)
- LMNA (lamin A/C)
- MYH7 (myosin heavy chain 7)
- MYLK3 (myosin light chain kinase 3)
- TBX20 (T-box transcription factor 20)
- RBM20 (RNA binding motif protein 20)
- PRDM16 (PR/SET domain 16)
- JPH2 (junctophilin 2)
- NEXN (nexilin F-actin binding protein)
- TTN (titin)
- TNNI3K (TNNI3 interacting kinase)
- DES (desmin)
- LMOD2 (leiomodin 2)
- DMD (dystrophin)
- BAG5 (BAG cochaperone 5)
- BAG3 (BAG cochaperone 3)
- PLEKHM2 (pleckstrin homology and RUN domain containing M2)
- PPA2 (inorganic pyrophosphatase 2)
- MYZAP (myocardial zonula adherens protein)
- TPM1 (tropomyosin 1)

Further genes annotated to more specific terms (1):
- DNAJC19 (DnaJ heat shock protein family (Hsp40) member C19)

Term: dilated cardiomyopathy
An intrinsic cardiomyopathy that is characterized by an an enlarged heart and damage to the myocardium causing the heart to pump blood inefficiently.
Identifier: DOID:12930
Synonyms: congestive cardiomyopathies; congestive cardiomyopathy; dilated cardiomyopathies; LEFT VENTRICULAR DILATATION
Parent terms: is a intrinsic cardiomyopathy; is a Cardiomegaly
Child terms with annotated genes: 3-methylglutaconic aciduria type 5 (1); dilated cardiomyopathy 3B (1)
